# aminoacyl-tRNA ligase activity

Organism: Pseudomonas aeruginosa PAO1
Source: Gene Ontology annotations
Aspect: molecular function
Evidence codes: IEA electronic annotation

Catalysis of the formation of aminoacyl-tRNA from ATP, amino acid, and tRNA with the release of diphosphate and AMP.

Genes annotated directly: enables, IEA (20):
alaS, argS, aspS, cysS, glnS, gltX, ileS, leuS, lysS, metG, PA2106, PA4724, pheS, proS, serS, thrS, trpS, tyrS1, tyrS2, valS

Further genes annotated to more specific terms (6):
PA4939 glyS glyQ pheT PA4181 hisS

Identifier: GO:0004812
Synonyms: aminoacyl-tRNA synthetase activity
Parent terms: is a ligase activity, forming carbon-oxygen bonds; is a catalytic activity, acting on a tRNA
Child terms with annotated genes: alanine-tRNA ligase activity (2); arginine-tRNA ligase activity (2); aspartate-tRNA ligase activity (1); cysteine-tRNA ligase activity (1); glutamate-tRNA ligase activity (2); glutamine-tRNA ligase activity (1); glycine-tRNA ligase activity (2); histidine-tRNA ligase activity (2); isoleucine-tRNA ligase activity (1); leucine-tRNA ligase activity (1); lysine-tRNA ligase activity (1); methionine-tRNA ligase activity (1); phenylalanine-tRNA ligase activity (3); proline-tRNA ligase activity (1); serine-tRNA ligase activity (1); threonine-tRNA ligase activity (1); tryptophan-tRNA ligase activity (1); tyrosine-tRNA ligase activity (2); valine-tRNA ligase activity (1); aspartate-tRNA(Asn) ligase activity (1)
